Abnormal mast cell morphology
Homo sapiens, Human Phenotype Ontology gene annotations

Any structural anomaly of mast cells, which are found in almost all tissues and contain numerous basophilic granules and are capable of releasing large amounts of histamine and heparin upon activation.

Identifier: HP:0100494
Synonyms: Abnormality of mast cells; Abnormality of mastocytes
Parent terms: is a Abnormal granulocyte morphology
Child terms with annotated genes: Increased CD25+ mast cell proportion (6); Mastocytosis (1)

Genes with this phenotype in their diseases (7):
- ASXL1 (ASXL transcriptional regulator 1): Aggressive systemic mastocytosis (ORPHA:98850, very frequent); Systemic mastocytosis with associated hematologic neoplasm (ORPHA:98849, very frequent)
- CBL (Cbl proto-oncogene): Aggressive systemic mastocytosis (ORPHA:98850, very frequent)
- CYP26C1 (cytochrome P450 family 26 subfamily C member 1): Focal facial dermal dysplasia type IV (ORPHA:398189, frequent)
- KIT (KIT proto-oncogene, receptor tyrosine kinase): Systemic mastocytosis with associated hematologic neoplasm (ORPHA:98849, very frequent)
- RUNX1 (RUNX family transcription factor 1): Aggressive systemic mastocytosis (ORPHA:98850, very frequent)
- SRSF2 (serine and arginine rich splicing factor 2): Aggressive systemic mastocytosis (ORPHA:98850, very frequent); Systemic mastocytosis with associated hematologic neoplasm (ORPHA:98849, very frequent)
- TET2 (tet methylcytosine dioxygenase 2): Aggressive systemic mastocytosis (ORPHA:98850, very frequent); Systemic mastocytosis with associated hematologic neoplasm (ORPHA:98849, very frequent)

Further genes annotated to more specific terms (1):
LYST
